Relations of Homo sapiens HOATZ in MSigDB transcription factor motif sets, through Pathway Commons

HOATZ has its expression controlled by CBFA2T2; CBFA2T3; CEBPA; CRX; FOXO4; HNF1A; MIF; POU2F1; RUNX1; SP1; ZEB1; ZHX2.